FBXL19 (F-box and leucine rich repeat protein 19)
Homo sapiens, ChEA3 tissue library, colon

Content: genes co-expressed with the factor in samples of this tissue

Co-expressed genes (300):
TCF3 EHMT2 SCRIB DVL1 NACC1 STRN4 BAHD1 ATXN7L3 UPF1 ADGRL1 MBD3 NELFB FZR1 PRRC2A DEXI MTA1 FOXK2 KLF16 RNF40 MAZ EDC4 TNPO2 SRSF9 TRIM28 CARM1
SLC4A2 ZNF48 ZNF629 UBE2O PTDSS2 NELFA ANKRD13B ARHGAP39 SPINDOC ELAVL1 RCC2 AKT1 KCNQ2 KHSRP INTS1 LMNB2 WIZ CSNK1G2 NEURL4 AGAP3 CDC34 FARSA BOP1 CD2BP2 PPP1R9B
PTBP1 ZDHHC8 ZFTA ZNF598 RANGAP1 RAI1 ZNF205 SETD1A DHX30 GIT1 HNRNPA0 FGF11 MLLT1 LZTS2 U2AF2 WDR5 DDX54 ZNF316 TUBB FBRSL1 ZBTB12 BAG6 POLRMT LRP3 CCNF
DHX37 OGFOD3 RPS6KA4 POLR3H PATZ1 RBM10 HGS MDFI FAAP100 CPSF1 GTF3C1 EEF1D PLEKHM2 AP3D1 ATAD3A USP5 RPS2 PUF60 TMEM132A PLXNA1 HS6ST1 ADPRS PPP1R26 KHDRBS1 TBCD
SMO FAM171A2 LRFN4 MANEAL BTBD2 POMGNT2 B4GALT2 MEX3D TOMM40 NOC2L SMARCB1 ABCA2 SMG5 PCBP4 USP22 VPS4A CTB-50L17.10 HDHD5 SKOR1 PPP5C SLC52A2 PHRF1 EMC8 DLG5 PRRC2B
BRSK1 CTBP1 RAB35 RECQL4 HCFC1 CSNK1E ERF DNAAF5 DBNDD1 ZMYND19 MAFG XAB2 SBF1 HSF1 BRAT1 DNASE1L2 TEKTIP1 BRSK2 UNC45A BCR NALF2 UBA1 ILF3 IRF2BP1 GTPBP3
TBC1D10B RPL8 SNRPB PGAM1 FASN PFKP TACC3 NT5DC2 SMARCA4 SLX9 PRR12 LSM14B SNAPC4 SSBP4 CBX2 SSRP1 NLGN2 GTF2F1 SLC25A1P5 PTOV1 ASPNAT WDR82 QSOX2 PPP2R5D NCAPH2
KLC2 PSMD3 WDR6 VARS1 LLGL1 GOLGA2P7 OGFR NAP1L4 CTU2 TRAF7 CRAMP1 THOP1 MTCH1 ANAPC2 ARHGEF19 MGAT5B CELSR2 ACTG1 RNF187 ADGRB2 PKN3 MAPK8IP1 CAD TMEM201 STK11
CUL7 AHDC1 POLD1 PAX2 RNF208 RNPS1 LINGO1 RNF220 SRRM3 MTX1 SGSM2 TRAP1 PTPA MMS19 ZNRF1 USP19 DPP7 MTSS2 ARVCF REXO1 MRGBP RAC3 JAG2 C1QL4 SOX12
CDK16 SACK1H CHD4 WRAP73 MAP2K7 CPSF1P1 RFNG FBL MCRS1 PIDD1 SBK1 CBX6 RAP1GAP2 RRP7A NUP188 MDC1 GSK3A MOGS P4HB MFSD12 TAF6L CHTF8 ATXN2L CDT1 SLC19A1
EIF4G1 TGFBR3L TKT DGCR8 GDI1 PPP6R1 NCLN ANO8 POLG RABL6 SYMPK CCDC124 SARS2 PABPC4 SAPCD2 GANAB HIRA PARP1 CDH24 B4GALNT4 CDR2L ATAD3B MPP2 METRN SLC16A3
CENPBD2P RBM15B PPP1R14B ATXN7L2 BSN ATP13A2 ELFN2 DDN SRP68 AEN EXTL3 INTS5 CTXN1 CSPG5 HNRNPL PRR22 PRMT1 CROCC NUBP2 FAM131C ZNF768 ASB1 TOP1MT DOT1L UBTF
